# dendritic spine head (GO:0044327)

Organism: Mus musculus
Source: miEAA, GO Annotations indirect mature

microRNAs (46):
mmu-miR-297a-5p, mmu-miR-340-5p, mmu-miR-362-3p, mmu-miR-669k-3p, mmu-miR-297b-5p, mmu-miR-467f, mmu-miR-297c-5p, mmu-miR-466f-3p, mmu-miR-1954, mmu-miR-136-5p, mmu-miR-712-5p, mmu-miR-26a-5p, mmu-miR-452-5p, mmu-miR-132-3p, mmu-miR-669h-3p, mmu-miR-425-5p, mmu-miR-448-3p, mmu-let-7b-5p, mmu-miR-692, mmu-miR-149-5p, mmu-miR-148a-3p, mmu-miR-466i-3p, mmu-miR-301b-3p, mmu-miR-223-3p, mmu-miR-669j,
mmu-miR-30e-5p, mmu-miR-758-3p, mmu-miR-466o-3p, mmu-miR-466d-5p, mmu-miR-329-3p, mmu-miR-181a-5p, mmu-miR-324-3p, mmu-miR-148b-3p, mmu-miR-669i, mmu-miR-7b-5p, mmu-miR-24-3p, mmu-miR-466i-5p, mmu-miR-152-3p, mmu-miR-466l-5p, mmu-miR-19b-3p, mmu-miR-128-3p, mmu-miR-466k, mmu-miR-669f-3p, mmu-miR-466m-3p, mmu-miR-9-5p, mmu-miR-212-3p
